# cardiac arrest

Organism: Xenopus tropicalis
Source: Alliance of Genome Resources disease annotations
Evidence codes: IEA electronic annotation

A congestive heart failure characterized by a sudden stop in effective blood circulation due to the failure of the heart to contract effectively or at all.

Associated genes (17):
- acsl3 (acyl-CoA synthetase long chain family member 3): implicated via orthology, IEA based on ACSL3 (Hsa)
- adra2b (adrenoceptor alpha 2B): implicated via orthology, IEA based on ADRA2B (Hsa)
- ank2 (ankyrin 2, neuronal): implicated via orthology, IEA based on ANK2 (Hsa)
- apob (apolipoprotein B): marker via orthology, IEA based on APOB (Hsa)
- atg7 (autophagy related 7): implicated via orthology, IEA based on Atg7 (Rno)
- ccl5 (chemokine (C-C motif) ligand 5): marker via orthology, IEA based on Ccl5 (Rno)
- dynll1 (dynein light chain LC8-type 1): marker via orthology, IEA based on Dynll1 (Rno)
- ep300 (E1A binding protein p300): marker via orthology, IEA based on EP300 (Hsa)
- il18 (interleukin 18 gene 1): marker via orthology, IEA based on Il18 (Rno)
- il6 (interleukin 6): marker via orthology, IEA based on IL6 (Hsa)
- itgb3 (integrin subunit beta 3): implicated via orthology, IEA based on ITGB3 (Hsa)
- itpr1 (inositol 1,4,5-trisphosphate receptor type 1): marker via orthology, IEA based on Itpr1 (Rno)
- kng1 (kininogen 1): implicated via orthology, IEA based on KNG1 (Hsa)
- LOC100496716 (interleukin-18): marker via orthology, IEA based on Il18 (Rno)
- ppa2 (pyrophosphatase (inorganic) 2): implicated via orthology, IEA based on PPA2 (Hsa)
- tnf (tumor necrosis factor): marker via orthology, IEA based on Tnf (Rno)
- trpm4 (transient receptor potential cation channel, subfamily M, member 4): marker via orthology, IEA based on Trpm4 (Rno)

Identifier: DOID:0060319
Synonyms: Asystole; asystoles; Cardiopulmonary Arrest; circulatory arrest; heart arrest
Parent terms: is a congestive heart failure
